# hsa-let-7f-5p

Organism: Homo sapiens
Source: ENCORI (starBase), predicted sites supported by Argonaute CLIP-seq

Targets (1783):
HIPK2, CREB3L2, PIGN, ZNF17, DMTF1, UBE4B, UGGT1, NAA15, MSI2, IPO9, MPST, NAPEPLD, MTAP, UBE2O, RFFL, RPL22L1, SLC41A1, MGAT4A, HMGCR, CCDC25, RAB22A, FNIP2, BMP5, CSRNP3, GMNN,
LOXL3, SMIM8, DHTKD1, KREMEN1, PNP, RASGRP1, ATL2, EFCAB14, MAPK8IP1, HOMER1, MYCN, FGFR1, SPATA2, SLC16A4, FARP1, DUSP2, POLR3D, TPP1, NPTX1, TAB3, SDE2, MEAK7, VPS26A, TSC1, CDC50A,
IRS2, PLXNC1, CANT1, MZT2B, SLC2A12, ARL5B, DOCK5, TTYH3, FKBP10, DAZAP2, CLP1, PHLPP2, MGME1, AC048338.2, CD59, CDC25A, RTL10, CDV3, TENT2, BTG2, ADA, TBC1D9B, RNF122, WNT2B, SFXN2,
CTSB, ASIC1, IDH2, DEF8, SCYL3, TET3, PSMB2, ELAVL3, DDOST, LDLR, DCUN1D2, TIMM17B, A1CF, PPIL4, LSM6, MDM2, NSD3, EIF4EBP1, SAMD12, SNX1, LDB3, ARPP19, RPUSD3, RAP2C, C3orf38,
ULK3, WBP1, BAHD1, ARHGAP18, TRIM5, EIF5B, MRPS34, AAGAB, EGLN2, PRLR, FUS, AKNA, PHF8, RNFT1, LARP1, AIFM1, CHD4, DNAJB9, TNFAIP3, CHD9, HTD2, CTNS, DNAJC1, C2orf68, KLF9,
LTN1, ZNF641, SLC25A32, BBX, IRF4, ACP3, ACER3, BRAF, WIPI1, LAMA1, MYOF, PREX1, ZFP36, ASAP1, MIDEAS, CEBPD, CENPK, GALNT10, ZNF276, MXD1, DUSP7, PURB, TRIB2, LYPD3, PRNP,
UBFD1, FHIP2A, SLC30A7, MAN2A2, SALL1, PNPLA3, PARS2, ERP29, SMCR8, GXYLT1, TAF5, CD164, WDR73, DCBLD2, EPN2, PRKCE, CTPS1, NT5DC3, GRB10, IL6R, LHFPL2, EIF3J, PCGF3, SLC1A4, PURG,
RBM12B, FADS2, FRAT2, BCL2L2, MYH10, GPX7, INTS2, ZNF318, TMCO6, EIF4G2, MBD6, TSC22D3, GNB4, CPOX, STK40, CEP55, KIF21B, ETV3, MAP3K1, BRD4, WDFY3, TIA1, MPDZ, GYG2, ADAMTS5,
HAND2, AC104581.2, DICER1, THEM4, ADRB3, ANKFY1, HOOK1, SLC60A2, IGSF3, IRGQ, NEO1, YY1, COL4A1, ARHGAP28, MARCHF7, VPS25, ZNF70, SNX10, TNFRSF1B, MOGS, DCAF15, RRAGD, ADGRL4, CLOCK, ZFYVE26,
SLC25A24, PRR5-ARHGAP8, MARCKSL1, VAPA, TUBB4A, EDN1, CCL7, SUGT1, CHRAC1, RAC1, LIPT2, ONECUT2, LARP4, RPS6KA3, FNTB, NSD1, PGRMC1, PCDH20, CD74, APBB3, SCML1, CLCN5, MAP1B, ERGIC2, SLC22A23,
CCT2, CRAMP1, ZDHHC23, TNKS, MSN, ATPAF1, CHRND, BEGAIN, HCFC2, SYNJ2BP, SOWAHA, E2F5, RMI2, INTS6L, SOX13, KLK6, SOAT1, MIER3, ABRAXAS2, HOXB13, VPS33A, ABT1, ERGIC1, HOMER2, CPNE3,
FAM135A, TULP4, KDM5B, CBR4, HNRNPF, ERCC6, MMS22L, AGO4, FGF5, CCR7, SOCS4, PABPC3, ERF, ARCN1, TOLLIP, TNRC6A, PLPP6, HOXA10, VOPP1, DOCK1, TOMM20, FAM234B, SUV39H1, MRPS25, ATR,
PGAP3, CPEB4, LIPH, OSBPL3, ARHGAP20, PKD1, CBL, DUSP9, DIP2A, ATP2B4, MED13L, AC013489.1, DLST, MBD2, XPOT, SP1, LEPROT, CLINT1, PDCD4, CNOT11, CDC34, POLR2D, RNF7, DUSP3, ROCK1,
CCND2, HOXC10, EYA3, JUNB, ATP6V1D, AIDA, WBP2, HSPB7, PDE12, GDAP2, ATF3, CDC23, SLC25A4, PSMD11, DIMT1, RAB40B, GAS7, ISL1, KLHL24, YIPF3, DAPP1, MMP1, DSEL, ZNF197, ZNF585A,
CHM, GEMIN7, FAM222B, MAP4K3, BRWD1, CMTM6, CDK6, TK2, AC022400.5, TET2, SCD, REV3L, NKIRAS2, MARS1, FNIP1, TRIM9, MYCBP2, LRRC59, RASSF8, CADM2, IFITM10, PRR13, C8orf58, CNTRL, DDI2,
CCSAP, MCFD2, S100PBP, COL4A2, HIP1, YEATS2, GTPBP2, FZD3, CDIN1, FIGNL2, ZNF652, ILRUN, ACTA1, LRFN4, FAS, PHLDB2, PLXNA1, INO80B-WBP1, XIAP, FXYD5, ACAP3, STARD13, SENP2, SDC3, DUSP16,
MAP3K4, ADARB1, TGFBR1, GLYR1, RPUSD2, ZNF507, CPEB3, AC068946.2, KLHL9, FRS2, SLC35D2, LARP4B, MRTFB, ZNF543, TBC1D13, RPS6KB2, BUD23, MLLT10, SEPTIN8, LTAP1, SPRED2, CHST3, HIC2, LRIG2, TOR1AIP2,
ERRFI1, RGS16, PIEZO2, TGM2, DIABLO, ZNF516, HAS2, ZNF341, HIF1AN, TRIM71, CTSL, ABHD17C, TFRC, KATNAL1, UBXN2B, RIPK2, TP53INP1, MTDH, SNX27, KDM3A, SCHIP1, TMEM143, PCTP, SLC12A9, NQO1,
TNFSF10, PORCN, SSH1, SMARCA1, FBXW2, KPNA4, TECPR2, HMGXB4, TAF9B, KDM4A, SLC60A1, FADS3, STX6, RHOBTB3, AP3M1, L2HGDH, ZBTB16, NLK, SLC35F5, TMOD2, ZNF264, PCYOX1, DMD, ZNF587, ZBTB34,
LIMD2, AHCTF1, CHAC2, PBX3, COIL, SLC66A1, SLC12A5, TMPO, IGF2BP1, SLX1A, DPAGT1, NECTIN3, CHIC1, COL1A1, ELK4, RBM38, TTLL4, RNF13, SBNO1, ATP6V1G1, MINK1, NHLRC3, ASPNAT, SLC25A12, PIK3IP1,
IRAK2, AIMP1, AC132217.2, DENND11, GRAMD1B, GLS, ADAM11, HMMR, CBFA2T3, SREBF2, SYNCRIP, MYO19, SUOX, PPP3R1, NAB1, NEDD4, INPP5A, AC068547.1, RASSF3, SCN8A, AL592490.1, SLC31A2, SPRING1, RAB8B, GFOD1,
H2AC15, ANKRD46, SLMAP, DAPK1, DNMBP, MMD, DAB1, IQCB1, C1orf21, CGN, PMF1, DYRK2, RALB, CLCN6, MTCH1, RPIA, PIGU, RPL23A, NCOA4, BCL9L, SEC14L5, SYNPO2L, TRIM33, RUNX1T1, NRAS,
KCNJ11, LSM11, SMAP2, UBE2R2, ZSWIM6, TMEM41B, PDZD8, SLC16A9, PARP14, ARL1, ZMYM2, TMEM256-PLSCR3, MACF1, CHURC1, THEM6, ARHGEF39, SSX2IP, CARM1, MED6, FKBP3, KCTD21, JCAD, RAB28, KIF3C, ST3GAL1,
ABHD2, CD44, COL24A1, RBM19, CACNA2D1, PDE2A, GOLGA7, CLVS2, MAP3K21, BTBD3, GBP1, SEC31A, NCOA3, LZTS3, PHTF2, CD46, UFM1, RND3, SREK1, PCNX1, CCL22, SIRT5, ITGA1, RNF213, KPNA1,
PCBP4, PTCHD4, NAA20, NME6, HDLBP, C6orf120, ICMT, PRDM1, ATP5MC2, MED1, TMTC3, PIAS4, XYLT2, ZNF655, TTLL5, ARHGAP12, PLEKHA8, MMACHC, DDX19A, SLF2, SOCS1, YTHDF3, FLNA, SMYD4, RTKN,
ZBTB37, WNT9A, IGDCC3, OSMR, REEP4, PKN3, DORIP1, VSIG10, GOLGA8A, CDK16, DNAJB1, EEF2K, KLHL36, PSME4, HOXA1, AL121758.1, TRIM13, RUFY2, PDCD1LG2, CYP2R1, ITGB8, ACER2, KIFC2, IKZF2, PRPF8,
MEIS2, AL136295.4, ZBTB10, DTX2, FAM219A, SH3TC1, SOCS7, PTGS2, MTFR1, TRPM4, OSBP2, DNAJA2, LRRC10, ASAP2, PHACTR2, PFKFB3, PRKD3, FOXO1, GPATCH8, ATG10, ZNRF3, ITGA2, NR4A1, CRY2, OVCA2,
LRRC8B, COL5A2, MAN2A1, PDLIM7, UBXN8, SLC37A3, SLC38A9, CSNK1E, PFN2, GALC, SLCO1A2, BPNT2, ANGPTL2, ZNF202, AHCYL2, IDS, PDIA3, MFAP3L, VPS13B, BIN3, PAPPA, RNMT, RAB3GAP2, SNX11, GDAP1,
UTP25, NRP2, DRAM1, ARHGAP19, HLA-DQA1, PRKAR2A, SLC35A2, TTC17, PSD3, PRRX1, SLC27A3, ASCC3, CLUH, SUCLG2, SRD5A1, BLOC1S1, GPR63, ARHGAP8, PLXND1, STIMATE, BCAM, SCML2, NRARP, PCYOX1L, STX3,
PAG1, PAQR3, PAPSS2, PRMT2IP, TMEM165, ENDOD1, SURF4, NXPH1, WIPF2, TRAPPC1, FUT9, AURKA, CALU, SLC7A6, DDN, TP53I11, XPNPEP1, SFMBT1, NEMP1, LRP11, SETD7, MOCS3, UTRN, TOM1L2, AAK1,
POLR3A, HOXB7, HEG1, RBFOX2, CBX5, PRELID2, CEP120, RNF170, MLYCD, C3orf52, PRSS22, SAMTOR, STYX, UTY, NCSTN, COG5, AC012184.2, ARID3B, USP47, PDHB, MIB1, NUP160, DDHD1, SRP68, MARCKS,
TXLNG, ATOSB, TAB2, FBXO32, RRM2, NDFIP2, UBR4, PRRC2C, ZNF343, MTF2, CALM1, PPP4C, MEX3A, ATXN7L3B, PTCH1, SFSWAP, ADAMTS19, ADAMTS1, SECISBP2L, DUSP4, E2F6, PRTG, MEF2D, PKN2, TTLL11,
RNF44, ULK2, B3GNT5, DUS4L-BCAP29, ZNF697, NOL4L, ZNF740, IFNLR1, IQGAP3, PAFAH2, SPPL2B, MIER1, NRTN, FNDC3A, TMEM138, PEG10, ST7, ZDHHC16, OSBPL9, SLC25A40, PLEKHO1, TRAF6, PUDP, BRF2, CDC42EP3,
CALCOCO2, E2F2, TBC1D12, CD276, AC012213.5, IGF1R, LIFR, POLE, ONECUT3, TRIM65, MAPRE1, YOD1, PLEKHG4, AC069544.1, GPAT3, COX10, TSC22D2, SLAMF6, STRBP, DOCK4, CCND1, DPH1, TLR4, ST3GAL4, NAA40,
PXDN, UQCC2, TRIM41, PTPRD, ARFGEF2, PPP1R16B, CSNK2A1, RBMS2, FAM43A, NAA30, PGM2L1, TARBP2, MNT, MAP3K3, TMEM65, WDR48, SMAP1, ATP6V1B2, HECTD4, NAP1L1, SCAMP5, JOSD1, ACP1, ABHD14B, PPP2R5C,
ATP6V1F, WDR47, CPEB2, GPR107, CAMKV, MTMR2, RTTN, MAPKAP1, PDPR, EHF, ABCC5, G3BP1, SLC6A15, MSH6, PPP1R2, PLA2G3, RALGAPB, SARM1, SZRD1, WIPI2, PLEKHH1, OGG1, GDA, PHC3, CDCA8,
CECR2, MAP4K4, STARD3NL, HMGCS1, GIPC1, GMPPA, AC113554.1, ZNF257, LRRC23, SACK1G, POM121C, BCAP29, FAM219B, TNFSF9, MED24, AL031708.1, CDK8, C19orf53, RBMS1, SLC41A2, GHR, CD80, ZBTB5, CCNF, PLEKHG6,
TMEM267, PPAT, PEX11B, GREB1L, EDEM3, CDC25B, FIGN, TTL, KIF2A, AL355312.5, TST, GIT2, PARP9, GNG5, TDP1, ZNF28, BRCA2, EGLN3, ZNF10, NEK7, C1orf159, GPX8, LRIG3, ANKRD13C, PLAGL2,
POU2F1, SLC30A4, CEP290, COL4A5, API5, EEA1, LBR, PHACTR4, ZSWIM4, PITPNM3, TADA1, NPHP3, C19orf12, PARD6G, CLIC4, KIAA0930, SPIN1, ANKRA2, MLXIP, RIF1, RANBP2, LPGAT1, CHD7, DDX3X, SMIM13,
ADRB1, CIAO1, CCNJ, RANBP17, NEK9, OTUD4, DNAJB11, CBARP, NME4, MATCAP1, CYTH3, MOAP1, ZNF609, CPSF1, QARS1, SPATA13, GPN1, PGS1, SETX, HYCC1, LIN28B, SNX25, STOX2, ESPL1, VPS37B,
AFDN, EPHA4, FOS, SELENON, FOXP1, SEC11A, THRA, UNC5A, IGF2BP3, ZNF354B, SMG1, ACVR1B, ENTREP3, ABCC2, MIER2, RUFY3, TSPAN3, EDA, SEC24C, SNX5, ALDH1L2, WAPL, SKIL, BLOC1S6, TLNRD1,
ABL2, MTMR4, PI4K2B, SYNJ1, CELF1, USO1, STAT2, KIAA0319L, LNPK, RAB11FIP4, PLSCR3, UBTD2, TP53, NKAPD1, MKLN1, BRMS1L, ACVR1C, RIMOC1, SNX30, MRPS6, HELLS, ENSA, MTX3, TRANK1, TGOLN2,
NUP98, ARID1B, RBPMS, LETM1, SLC11A2, SMIM12, C18orf21, MIOS, REPIN1, BCL9, SHISA5, CDC42SE1, ADD2, NEK4, TRABD, RFWD3, MARK3, APC2, LRRC41, PSENEN, ZDHHC9, DOT1L, PRPF38B, SALL4, PKIA,
SMAD6, PDLIM5, ADCY9, SPRYD4, TRRAP, XKR7, SLC45A4, PFKFB4, AC244197.3, ZNF518A, USP21, PMP22, COQ7, RNF144B, IQANK1, PATL1, ZNF200, OCRL, STX16-NPEPL1, SPTBN1, TMED5, SMC1A, AL451062.2, SNAP23, COL4A6,
ESRP2, SRGN, PDCD11, MEST, VEZT, STX17, ZNF620, ENTPD7, ERO1A, MAPK1, WDR41, STARD4, PSKH1, NIPA1, FGD6, ITGAV, ARPP21, ARIH1, UBE2B, USP24, CDCA7L, FAM3C, INO80, BRCC3, CPA4,
MATR3, HS2ST1, DYRK1A, NPEPL1, ISCA2, RPH3A, SESN3, SPTSSB, FLRT2, MTTP, SCN2B, PDLIM4, TGFBR2, GGA3, KAT6A, BACE2, ZNF862, IGF2BP2, ZNF566, AC004080.3, AMMECR1L, VAV2, CAP2, HIC1, GALNT2,
CHUK, ZC3HAV1, FKTN, GPR137, NAT14, XKR8, MYCL, POU2AF1, RPS6KA2, PGM3, CNTNAP1, BIRC3, MARS2, PPP1R15B, HOXD1, E2F7, AMOT, ZSCAN9, NUMBL, HABP4, SLC30A6, VASH2, USP44, CALD1, SLC5A6,
TGFBR3, C6orf141, NCOR1, PPTC7, ARRDC4, CACFD1, KIFBP, SUV39H2, MEGF8, SERPINB9, PLEKHA3, FOXRED1, LBH, CTNND2, SLC10A7, RIOK3, HMGA1, RAB3IP, HMGA2, SPRYD7, ZFP37, SUB1, ZNF644, REL, RALY,
DNMT3A, GRK3, CEP85L, CCSER1, RRP1B, INO80D, CREM, SUSD6, SRD5A3, NRCAM, BRD3, UBE2G2, CERS2, GNA13, FAM217B, KBTBD6, ACTB, GGA2, STEAP3, CREBRF, TRAPPC10, LCOR, CTDSPL2, SENP5, WDR37,
SYT7, PVR, ZNF451, FASTK, POFUT4, RFC1, PBX1, RSKR, PRKAB2, CUX1, OXCT1, ATP6V1C1, GLUL, DET1, SPINDOC, ZNF618, MTUS1, ADM, SMIM3, STK24, EIF2S3, CEP57, ALG8, LTBP2, SLC35B4,
EIF4EBP2, PYGO2, CD200R1, TOPBP1, VCF1, MFSD8, LNX1, ARHGEF7, APPBP2, AC018523.2, TMED4, GLB1, SUDS3, GALNT1, TMEM230, GPR157, PFKFB2, NHLRC2, PTCHD1, FERRY3, SOCS6, MGAT4C, NCLN, LONRF2, SESN2,
ST13, ZFP36L1, SRXN1, YAF2, NEDD4L, SLC4A7, SUCO, OPA3, RAB39A, SEMA4C, CS, PHYHIP, RNF38, RDX, SUPT5H, MED28, EIF1AD, ZSCAN25, SAE1, ZNF792, IGDCC4, DPH3, ITPRID2, ZFHX4, HELZ,
CLPX, METTL16, CXCL8, LRRC3, DST, MAPK11, VCL, AKT2, AP1S1, JAM3, ZNF689, RRN3, BRWD3, ISLR, TSPAN18, TADA2B, SMUG1, KCNC1, TK1, SESTD1, TBKBP1, EIF1AX, SNRNP200, VAMP3, DPY19L4,
GYS1, SLC35D4, APH1A, ZBTB24, PCNP, GLO1, ZBTB26, PRKAA2, EFHD2, MCCC2, GDF6, AC004805.1, PRDM2, GJC1, TMEM167A, MAPK6, VGLL3, RFX6, KCTD10, MEX3D, TUBGCP3, PM20D2, CCNY, LMNB1, PPARGC1B,
ATP2A2, ZKSCAN8, AC068580.4, BTN2A1, SIK1, LAMC1, XK, LASP1, PXMP4, TP53INP2, BEND4, ABHD18, NT5C3B, SLC31A1, ASH1L, FZD4, DEDD, DOK3, KMT2D, SLC2A3, LRRC1, DNTTIP2, PARM1, ZNF462, OXA1L,
DUSP6, BACH1, NR1D2, LEPROTL1, RAD9A, SLCO5A1, ZCCHC10, GRHL2, ATP5MJ, CLDN12, BCCIP, INPP5B, PIGA, DKK3, AP3S2, TMED10, TMPRSS2, MACIR, HOXC11, PARD6B, DNAAF9, ELOVL4, EMB, MORC3, HAND1,
LIMK2, REEP3, IPO4, MANEAL, UST, WASHC4, MMGT1, STK26, MED8, KCNK6, DUSP1, ATG9A, SORT1, DENND5B, ECHDC1, TFAP2A, ANKRD52, FBXO22, SLK, POLL, FGR, ADRB2, TAOK1, SLC7A11, SLC48A1,
PDP2, CCNYL1, ZNF526, ATXN7L3, IMPDH1, FBXL16, ARL4D, MSANTD4, KGD4, PALLD, OTULIN, FEN1, GRPEL2, KRAS, PNKD, CNOT4, SASS6, MDFI, WDR6, BZW1, UHRF1, NUP155, SIX4, RETREG3, MDM4,
ZNF155, ARPIN-AP3S2, PALD1, LYN, POGZ, MBOAT2, IFT80, TMC7, SORBS1, ACAD9, TWSG1, SNX16, PBRM1, COLGALT1, BMPR2, RAMAC, ANO6, SMARCC1, XRN1, FOXP2, SLC30A1, CRK, DOCK10, SPON2, ZBTB39,
TMA16, FBXL12, CRTAP, STAU1, RNF139, RB1CC1, H2AZ2, RNF217, TMX3, SLC16A14, SMARCD1, EXOC5, GTF2B, ZNF254, ZNF623, TRUB1, ACVR2A, SOCS3, PSME3, TMEM135, COL6A3, CAPN15, RABEP1, ATXN1L, SLC20A1,
PGAP2, PUS7L, RELL1, KCNJ10, RAPGEF5, PDSS1, AEN, POLD3, UFL1, SLC52A3, PTBP2, ZNF280B, AFF4, ZNF473, HOXB4, ZNF24, LIMD1, ITGB3, RNF114, CTPS2, ZC3H6, TRIM37, ZFYVE16, RGMA, RHPN2,
TLN1, HNRNPC, ELF4, ZCCHC3, SREK1IP1, BLOC1S4, NCAM2, PDE4B, CHTOP, TEX261, STEAP2, H6PD, UBE2D3, LATS2, MTMR14, KCTD2, RPP14, CARNMT1, PPIL2, SH3BGRL2, AREL1, SLC38A1, ADIPOR2, RAB25, ADAMTS4,
CNOT6, MOSMO, SERINC1, SIRAL2, AC048338.1, DIAPH2, ARID3A, ARHGEF12, GANAB, NID2, ANP32E, AL160269.1, EFNB3, ARL5A, FANCL, RAB40C, MBTPS2, FOXN3, CEMIP2, RB1, IFI44L, MFNG, DDX19B, CNIH1, MFSD12,
GOLT1B, IGF2, GOLGA4, ERC1, ATP7B, CDC6, RPRD1A, ZNF704, MOB4, LRRC17, HYOU1, TLCD3A, CDH1, MGLL, KLHDC3, SOWAHC, PDGFB, ABCC10, LRRFIP1, CYP2U1, VAV3, METTL9, TMEM255A, SETDB1, ATP2B1,
GAN, SLX1B, OLR1, FBXO45, THBS1, ALDOC, KHNYN, GPR137B, CASP3, ACE, P4HA2, MGA, MTHFD2, MAD2L1, AURKB, ZCCHC24, SPCS3, CMAS, BMPR1A, DLC1, USP10, C19orf47, ADAM15, UBR3, ZNF512B,
ETNK1, ZCCHC9, GOLGA5, SPOPL, GRIN3A, AC004687.2, STAT3, PLCB2, KCMF1, AXIN2, ANO7, SARAF, OTUD3, RDH10, ZNF710, SRL, BZW2, ATP2B3, TCEAL8, SYT1, LYVE1, CLDN1, UNC13C, USP38, CLCN7,
KCTD15, CHD3, IFT54, LRRC20, LAMP2, ATP13A3, DCPH1, COL3A1, AASDHPPT, MON2, NR6A1, MED10, SUPT4H1, FUT8, TMEM121B, EHBP1, RICTOR, INSR, CSNK1G1, TMEM41A, COL1A2, HOXA9, POLQ, TMPPE, AGL,
TRIB1, LGR4, TNRC6B, ITPR3, ANKRD49, COPB1, ATP8A2, AGO1, LINGO1, ZNF275, ADGRG1, CDKN1A, RBSN, DNAJB14, YAP1, PTAR1, PLA2G15, GNPTAB, PGAP6, IQCJ-SCHIP1, ZNF823, KPNA5, USP9X, CNOT2, CBX2,
B4GAT1, MPPED1, MIEF1, BTF3L4, UGCG, SMOC1, PLD3, TOB2, YWHAE, TXLNA, DZIP1, COL15A1, TUSC2, NDST2, PNN, CERCAM, SULF2, PCNA, HOMEZ, MIDN, MYORG, TCF4, ABCA2, SMARCAD1, POM121,
ERH, NMNAT2, OPA1, BSDC1, PMAIP1, AMD1, C11orf86, SLC6A1, MLLT11, NOP9, TRIM32, ATOSA, SFT2D3, GOPC, ADM2, IP6K2, ACVR2B, NLN, WASL, AGO3, SLC37A4, TBX5, PPP3CA, SEC14L1, RNF20,
SELENOT, TRAM2, STK4, EOGT, RORC, GATM, KCNC4, USP12, CISH, ZFHX2, CLASP1, NFAT5, RTCA, ZNF91, IMPACT, PDE4DIP, FNDC3B, GPAT4, PAK6, PPP2R2A, PTPRU, CCDC71L, CFL2, CTSA, ARK2C,
ATF7IP, SIMC1, GFPT1, DARS2, PRR22, NECTIN2, NTN4, PRPF39
